Organism: Homo sapiens
Source: ChEA3 tissue library, breast
Content: genes co-expressed with the factor in samples of this tissue

Co-expressed genes (300):
DCAF13, RAD54B, SLC25A32, POLR2K, NUDCD1, CKS2, HPRT1, INTS8, MRPL15, VBP1, ATP6V1C1, CHCHD4, TTK, LTV1, EMC2, C5orf34, GGH, RIDA, SNRNP40, MAK16, PBK, BORA, UBE2E1, EIF3E, CACYBP,
GLRX2, POLR3F, ACTL6A, MRPL50, TPX2, C4orf46, PRDX4, FASTKD3, ATP23, PRIM1, ENOPH1, ARMC1, CCNB1, NUF2, KNSTRN, CCT8, UBA2, UBE2T, SKA3, MRPL39, SMN2, GLO1, RAD18, CDC23, HSPA14,
PCNA, RFC4, NUP54, CDCA2, MTFR1, CEP55, UBE2V2, HMGN2, PRIM2, AL022067.1, ORC3, KANSL2, PPAT, H2AZ1, CDKN3, RFC3, HSPD1, COPS5, PLK4, CUL2, CKAP2, MSH2, VTA1, GINS1, ATP5PB,
PRDX1, NOC3L, WDHD1, TIPRL, CIP2A, TEX30, OTUD6B, ERH, ATP5F1C, METTL18, TMEM126B, C1QBP, ABCE1, YWHAZ, TCP1, DEPDC1B, CKS1B, CSE1L, CCT3, PTGES3, HPF1, RPE, GLMN, CENPH, BTF3L4P2,
DDX50, MAD2L1, CPSF3, SNRPE, TBCE, MTFR2, PSMA3, TXNDC9, OXSM, ZBED8, AZIN1, FBXO5, MED30, SLC25A14, EIF2S1, PRMT3, TIMM23, ERI1, MCM4, NIF3L1, CDK1, KIF20A, TOMM5, SLBP, HMMR,
C1GALT1C1, CDC25C, HSPE1, CCNB2, SRP9, ASNSD1, PAK1IP1, DSCC1, RPA2, TRMT10C, LRR1, HSPA9, SMIM15, LMNB1, KIF11, RUMY2, CENPA, GNPDA1, OIP5, MRPL18, MGME1, MRPS35, UTP14A, POLE2, BUB1B,
MAIP1, PHF5A, CIBAR1, TTC27, RP3-468K18.6, OBI1, NAA50, MZT1, GMNN, RP11-61N20.3, CHAC2, DHX9, MAGOH, DLGAP5, HNRNPA1P16, TOPBP1, PDSS1, MCM3, DNAAF2, PDCD5, KIF23, AASDHPPT, DEPDC1, RACGAP1, AGPAT5,
METAP1, DBF4, RPL30, WDCP, BRMS1L, NCBP1, CDC7, ZNF354A, MELK, DNAJA1, GTF2E2, UNG, SACK1D, CDK4, AK6, RBIS, TRMT61B, MRPL19, GTF2H2C_2, PSMC2, MASTL, VRK1, PSMA1, AURKA, PSMA6,
PPID, ZNF146, GNPNAT1, PSMG2, PUS7, CAPZA1, CTPS1, CBFB, CENPN, PPP1R8, CHCHD3, RPP40, CCT4, RMI1, SF3A3, CCNA2, ORC5, CCNE2, XRCC6, NANP, C2orf76, SRSF1, RAN, SF3B6, PAICS,
HASPIN, PSMA2, MCMBP, RLIG1, LRRC40, POLR1E, BRIX1, DNAJC9, ERCC6L, COQ2, GEMIN5, TSEN15, GON7, EXO1, NPM1, NAE1, CENPQ, PPIH, COPRS, ABHD10, PSMB7, MNAT1, RPF2, TIMM9, KIF2C,
MRPL13, NUSAP1, SDHB, YAE1, TIMCC, CCT5, COPS4, DPM1, TMEM126A, FARSB, SUMO1, TFB2M, PAIP1, EXOSC8, ZNF706, CDK2, ESD, SSB, DNA2, SNRPC, ZUP1, XRCC4, UTP4, NARS2, UBE2C,
GMPS, MRPL32, NDC1, CDC45, HAT1, GPN3, PARPBP, UCHL5, RAD51AP1, TADA1, PPIL1, TMPO, PDCL3, RRS1, BUB1, MAPRE1, NOP58, DARS2, MMADHC, MEIOB, PSMD10, CDC26, HSP90AA1, VDAC1, CHUK

Transcription factor: MTERF3 (mitochondrial transcription termination factor 3)
